Organism: Homo sapiens
Source: Rat Genome Database disease ontology annotations
Evidence codes: IAGP association of genotype and phenotype

Genes annotated directly (1):
- DEPDC5 (DEP domain containing 5, GATOR1 subcomplex subunit): IAGP from ClinVar; IAGP from OMIM; IAGP from ClinVar PMID:16199547; 6 more

Disease: developmental and epileptic encephalopathy 111
A developmental and epileptic encephalopathy that is characterized by early-onset refractory seizures, global developmental delay, hypotonia, impaired gross motor development, impaired intellectual development, and absent speech and that has material basis in homozygous mutation in the DEPDC5 gene on chromosome 22q12.
Identifier: DOID:0051083
Synonyms: DEE111
Parent terms: is a autosomal recessive disease; is a developmental and epileptic encephalopathy
